# CEP63

Organism: Homo sapiens
Source: Harmonizome dataset Pathway Commons Protein-Protein Interactions
Set type: interacting protein
Association: protein-protein associations from low-throughput or high-throughput protein-protein interaction data
Measurement: association by data aggregation

centrosomal protein 63kDa. This gene encodes a protein with six coiled-coil domains. The protein is localized to the centrosome, a non-membraneous organelle that functions as the major microtubule-organizing center in animal cells. Several alternatively spliced transcript variants have been found, but their biological validity has not been determined. [provided by RefSeq, Jul 2008] (NCBI Entrez Gene Database, 80254)

Genes (40):
PCNX4, DTNB, CDK11B, NCOR2, CCNI, KNSTRN, SYNE1, HNRNPD, EXOC4, ARNT2, CENPF, SMARCE1, AURKA, CEP152, DYNLL1, SPTAN1, SNRNP70, SPAG5, MBIP, GSE1, CCDC14, PPP1R13B, INTS6L, KXD1, USHBP1,
SMC3, MACF1, AJUBA, NRF1, DYNLL2, DST, SPTBN1, CAMKK2, CDK11A, HTT, PPP4R1, SERBP1, TBC1D15, NDEL1, DISC1

Link: http://www.ncbi.nlm.nih.gov/gene/80254
